# antigen processing and presentation of exogenous peptide antigen via MHC class II

Organism: Danio rerio
Source: Gene Ontology annotations
Aspect: biological process
Evidence codes: IBA biological aspect of ancestor

The process in which an antigen-presenting cell expresses a peptide antigen of exogenous origin on its cell surface in association with an MHC class II protein complex. The peptide antigen is typically, but not always, processed from a whole protein.

Genes annotated directly: involved in, IBA (10):
b2m, mhc2dbb, mhc2d4b, b2ml, zmp:0000001006, mhc2d8.46a, mhc2d8.35b2, mhc2dga, mhc2dhb, mhc2d8.35a1

Identifier: GO:0019886
Synonyms: exogenous peptide antigen processing and presentation via MHC class II
Parent terms: is a antigen processing and presentation of exogenous peptide antigen; is a antigen processing and presentation of peptide antigen via MHC class II
